microRNA set: Gm16736
Species: Mus musculus
Database: miEAA, NPInter mature

microRNAs (2):
mmu-miR-320-3p, mmu-miR-709
